Drosophila santomea: curated Gene Ontology annotations
Source: UniProt-GOA
Evidence codes: ISS sequence or structural similarity

extracellular region (cellular component, GO:0005576)
- Vm32E (Vitelline membrane protein Vm32E): located in, ISS

vitelline membrane formation involved in chorion-containing eggshell formation (biological process, GO:0007305)
- Vm32E: involved in, ISS

structural constituent of vitelline membrane (molecular function, GO:0008316)
- Vm32E: enables, ISS
